uterine cancer
Rattus norvegicus, Alliance of Genome Resources disease annotations

A female reproductive organ cancer that is located in the uterus.

Identifier: DOID:363
Synonyms: CA - cancer of uterus; cancer of the uterus; cancer of uterus; malignant neoplasm of body of uterus; malignant neoplasm of uterus; malignant uterine tumor
Parent terms: is a female reproductive organ cancer; is a Uterine Neoplasms
Child terms with annotated genes: endometrial cancer (176); placenta cancer (11); cervical cancer (125); uterine carcinoma (52); uterine corpus cancer (10)
Further genes annotated only to more specific terms: 305
Evidence codes: IEA electronic annotation

Associated genes (8):
- H19 (H19 imprinted maternally expressed transcript): marker via orthology, IEA based on H19 (Hsa)
- Letmd1 (LETM1 domain containing 1): marker via orthology, IEA based on LETMD1 (Hsa)
- Aurka (aurora kinase A): implicated via orthology, IEA based on AURKA (Hsa)
- Hmga1 (high mobility group AT-hook 1): implicated via orthology, IEA based on Hmga1 (Mmu)
- L1cam (L1 cell adhesion molecule): marker via orthology, IEA based on L1CAM (Hsa)
- Kif11 (kinesin family member 11): implicated via orthology, IEA based on CIN8 (Sce)
- Ebag9 (estrogen receptor binding site associated antigen 9): marker via orthology, IEA based on EBAG9 (Hsa)
- Klk10 (kallikrein related-peptidase 10): marker via orthology, IEA based on KLK10 (Hsa)
